Organism: Mus musculus
Source: PTMsigDB
Category: kinase substrate sites curated by PhosphoSitePlus

Substrates and sites (4):
- Camk2d (calcium/calmodulin-dependent protein kinase II, delta): T287
- Mlkl (mixed lineage kinase domain-like): T349; S345; S347
- Prkaa1 (protein kinase, AMP-activated, alpha 1 catalytic subunit): T183
- Ripk3 (receptor-interacting serine-threonine kinase 3): S232; T231

Kinase: RIPK3/Ripk3
